Ehlers-Danlos syndrome cardiac valvular type
Xenopus laevis, Alliance of Genome Resources disease annotations

An Ehlers-Danlos syndrome that is characterized by severe problems with heart valves and that has material basis in homozygous or compound heterozygous mutation in the COL1A2 gene on chromosome 7q21.

Identifier: DOID:0080730
Synonyms: cardiac valvular form of autosomal recessive Ehlers-Danlos syndrome; cardiac valvular form of Ehlers-Danlos syndrome; EDSCV; Ehlers-Danlos Syndrome, Arthrochalasis Type; Ehlers-Danlos syndrome, cardiac valvular form; Ehlers-Danlos syndrome, cardiac valvular form, autosomal recessive
Parent terms: is a autosomal recessive disease; is a Ehlers-Danlos syndrome
Evidence codes: IEA electronic annotation

Associated genes (2):
- col1a2.L (collagen type I alpha 2 L homeolog): implicated via orthology, IEA based on COL1A2 (Hsa)
- col1a2.S (collagen type I alpha 2 S homeolog): implicated via orthology, IEA based on COL1A2 (Hsa)
